Phenotype: normal number of Rad52 foci during cellular response to bleomycin
Species: Schizosaccharomyces pombe
Database: PomBase single-locus phenotype annotations
Description: A cell phenotype observed in the vegetative growth phase of the life cycle in which the number of sites at which the protein Rad52 (also called Rad22) accumulates is normal (i.e. indistinguishable from wild type) during a cellular response to bleomycin.
Identifier: FYPO:0005437
Synonyms: normal number of Rad22 foci during cellular response to bleomycin; normal number of Rad52 foci during cellular response to bleomycin during vegetative growth
Parent terms: is a normal number of Rad52 foci during vegetative growth

Genes whose perturbation gives this phenotype (1):
- cut8 (nuclear proteasome tethering factor Cut8): cut8delta (deletion, microscopy) PMID:17178839
